vitamin B6 catabolic process
Homo sapiens, Gene Ontology annotations

The chemical reactions and pathways resulting in the breakdown of any of the vitamin B6 compounds; pyridoxal, pyridoxamine and pyridoxine and the active form, pyridoxal phosphate.

Identifier: GO:0042820
Synonyms: vitamin B6 breakdown; vitamin B6 catabolism; vitamin B6 degradation
Parent terms: is a water-soluble vitamin catabolic process; is a vitamin B6 metabolic process; is a pyridine-containing compound catabolic process
Child terms with annotated genes: pyridoxal 5'-phosphate catabolic process (1)
Aspect: biological process
Evidence codes: IEA electronic annotation

Genes annotated directly (1):
- PDXP (pyridoxal phosphatase): involved in, IEA
